Disease: sympathetic ophthalmia
Species: Rattus norvegicus
Database: Alliance of Genome Resources disease annotations
Description: A panuveitis that is characterized by bilateral diffuse intraocular inflammation following penetrating trauma to an eye, has symptom blurry vision, watering, pain, and photophobia.
Identifier: DOID:12029
Synonyms: sympathetic ophthalmias; sympathetic uveitides; sympathetic uveitis
Parent terms: is a autoimmune disease of eyes, ear, nose and throat; is a panuveitis
Evidence codes: IEA electronic annotation

Associated genes (2):
- RT1-Db2 (RT1 class II, locus Db2): implicated via orthology, IEA based on HLA-DRB1 (Hsa)
- RT1-Db1 (RT1 class II, locus Db1): implicated via orthology, IEA based on HLA-DRB1 (Hsa)
